Organism: Homo sapiens
Source: Harmonizome dataset GO Biological Process Annotations 2025
Set type: biological process
Association: gene-biological process associations from curated gene annotations
Measurement: association by literature curation

Genes (18):
AZU1, CHAMP1, COLEC11, CST9, CST9L, DCD, DEFA1, DEFA4, DEFA5, DEFB103A, GAPDH, GSDMB, LYZ, PF4, PRSS2, PRSS3, PRTN3, SLC11A1

Gene list: defense response to symbiont
Link: http://amigo.geneontology.org/amigo/term/GO:0140546
